glucan endo-1,3-beta-D-glucosidase activity
Arabidopsis thaliana, Gene Ontology annotations

Catalysis of the hydrolysis of (1->3)-beta-D-glucosidic linkages in (1->3)-beta-D-glucans.

Identifier: GO:0042973
Parent terms: is a beta-glucosidase activity
Aspect: molecular function
Evidence codes: IBA biological aspect of ancestor; IEA electronic annotation; IMP mutant phenotype

Genes annotated directly (3):
- AT1G18310 (glycosyl hydrolase family 81 protein): enables, IEA; IBA
- AT5G15870 (glycosyl hydrolase family 81 protein): enables, IEA; IBA
- BG_PPAP (beta-1,3-glucanase): enables, IMP PMID:17270015; IEA

Genes annotated directly: enables, IEA (50):
- AT1G11820 (O-Glycosyl hydrolases family 17 protein)
- AT1G30080 (Glycosyl hydrolase superfamily protein)
- AT1G32860 (Glycosyl hydrolase superfamily protein)
- AT1G33220 (Glycosyl hydrolase superfamily protein)
- AT1G64760 (O-Glycosyl hydrolases family 17 protein)
- AT1G66250 (O-Glycosyl hydrolases family 17 protein)
- AT1G77780 (Glycosyl hydrolase superfamily protein)
- AT1G77790 (Glycosyl hydrolase superfamily protein)
- AT2G01630 (O-Glycosyl hydrolases family 17 protein)
- AT2G05790 (O-Glycosyl hydrolases family 17 protein)
- AT2G16230 (O-Glycosyl hydrolases family 17 protein)
- AT2G19440 (O-Glycosyl hydrolases family 17 protein)
- AT2G26600 (Glycosyl hydrolase superfamily protein)
- AT2G27500 (Glycosyl hydrolase superfamily protein)
- AT2G39640 (glycosyl hydrolase family 17 protein)
- AT3G04010 (O-Glycosyl hydrolases family 17 protein)
- AT3G07320 (O-Glycosyl hydrolases family 17 protein)
- AT3G13560 (O-Glycosyl hydrolases family 17 protein)
- AT3G15800 (Glycosyl hydrolase superfamily protein)
- AT3G23770 (O-Glycosyl hydrolases family 17 protein)
- AT3G24330 (O-Glycosyl hydrolases family 17 protein)
- AT3G46570 (Glycosyl hydrolase superfamily protein)
- AT3G55430 (O-Glycosyl hydrolases family 17 protein)
- AT3G55780 (Glycosyl hydrolase superfamily protein)
- AT3G61810 (Glycosyl hydrolase family 17 protein)
- AT4G16260 (Glycosyl hydrolase superfamily protein)
- AT4G17180 (O-Glycosyl hydrolases family 17 protein)
- AT4G18340 (Glycosyl hydrolase superfamily protein)
- AT4G26830 (O-Glycosyl hydrolases family 17 protein)
- AT4G29360 (O-Glycosyl hydrolases family 17 protein)
- AT4G31140 (O-Glycosyl hydrolases family 17 protein)
- AT4G34480 (O-Glycosyl hydrolases family 17 protein)
- AT5G18220 (O-Glycosyl hydrolases family 17 protein)
- AT5G20390 (Glycosyl hydrolase superfamily protein)
- AT5G20560 (Glycosyl hydrolase superfamily protein)
- AT5G20870 (O-Glycosyl hydrolases family 17 protein)
- AT5G24318 (O-Glycosyl hydrolases family 17 protein)
- AT5G42720 (Glycosyl hydrolase family 17 protein)
- AT5G55180 (O-Glycosyl hydrolases family 17 protein)
- AT5G56590 (O-Glycosyl hydrolases family 17 protein)
- AT5G58090 (O-Glycosyl hydrolases family 17 protein)
- AT5G58480 (O-Glycosyl hydrolases family 17 protein)
- AT5G64790 (O-Glycosyl hydrolases family 17 protein)
- AT5G67460 (O-Glycosyl hydrolases family 17 protein)
- BETAG4 (beta-1,3-glucanase 4)
- BG1 (beta-1,3-glucanase 1)
- BG3 (beta-1,3-glucanase 3)
- BG5 (beta-1,3-glucanase 5)
- BGL2 (beta-1,3-glucanase 2)
- MEE48 (O-Glycosyl hydrolases family 17 protein)
